telencephalon
Mus musculus, TISSUES (Jensen lab), knowledge channel; confidence from 1 to 5

An enlarged anterior or upper part of the brain; especially: the expanded anterior portion of the brain that in higher mammals overlies the rest of the brain, consists of cerebral hemispheres and connecting structures, and is considered to be the seat of conscious mental processes.

Identifier: BTO:0000239
Parent terms: part of forebrain
Child terms with annotated genes: cerebral hemisphere (360); avian pallium (1)
Aspect: BrendaTissueOBO
Further genes annotated only to more specific terms: 360

Genes annotated directly (3):
- Dcun1d1 (defective in cullin neddylation 1 domain containing 1): confidence 4, UniProtKB-RC
- Fkbp3 (FK506 binding protein 3): confidence 4, UniProtKB-RC
- Fkbp6 (FK506 binding protein 6): confidence 4, UniProtKB-RC
